Organism: Saccharomyces cerevisiae S288C
Source: Gene Ontology annotations
Aspect: molecular function
Evidence codes: IBA biological aspect of ancestor; IDA direct assay; IEA electronic annotation; IMP mutant phenotype; ISS sequence or structural similarity; NAS non-traceable author statement

Genes annotated directly (19):
- TFS1 (Tfs1p): enables, IDA PMID:17076703; IBA
- BOI2 (Boi2p): enables, IDA (part of vesicle fusion to plasma membrane) PMID:28751498; IEA; ISS PMID:12097146
- BOI1 (Boi1p): enables, IDA PMID:12097146; IDA (part of vesicle fusion to plasma membrane) PMID:28751498; IEA
- GLE1 (nucleoporin GLE1): enables, IDA PMID:17897934; IBA
- BZZ1 (Bzz1p): enables, IDA PMID:25620000
- MMR1 (Mmr1p): enables, IDA PMID:30044712
- SIP18 (Sip18p): enables, IDA PMID:12082171
- HOF1 (formin-binding protein HOF1): enables, IDA PMID:25620000; IBA
- IVY1 (Ivy1p): enables, IDA PMID:12553664; IEA; IBA
- NSP1 (FG-nucleoporin NSP1): enables, IDA PMID:17897934; IBA
- TCB3 (Tcb3p): enables, IDA (part of intermembrane phospholipid transfer) PMID:33933446
- AGE1 (GTPase-activating protein AGE1): enables, IDA PMID:21135091
- NUP60 (FG-nucleoporin NUP60): enables, IDA PMID:17897934
- BEM1 (phosphatidylinositol-3-phosphate-binding protein BEM1): enables, IDA PMID:30559330
- ASM4 (FG-nucleoporin ASM4): enables, IDA PMID:17897934; IBA; IEA
- NUP53 (FG-nucleoporin NUP53): enables, IDA PMID:17897934; IBA; IEA
- VPS13 (membrane morphogenesis protein VPS13): enables, IDA (part of Golgi to endosome transport) PMID:28122955; IDA PMID:30093493
- TIM12 (Tim12p): enables, IDA PMID:18387953; IMP PMID:18387953
- CAM1 (translation elongation factor EF1B gamma): enables, IDA PMID:8465602

Genes annotated directly: enables, IBA (7):
- ENT1 (epsin)
- ENT2 (epsin)
- ENT3 (Ent3p)
- ENT4 (Ent4p)
- ENT5 (Ent5p)
- OPY1 (Opy1p)
- YLR179C (uncharacterized protein)

Genes annotated directly: enables, IEA (4):
NUM1, SLA2, YAP1801, YAP1802

Complexes and other annotated entities (1):
- PSTB lipid transfer acceptor membrane complex: enables, NAS PMID:24366873

Further genes annotated to more specific terms (80):
- BEM3 (GTPase-activating protein BEM3)
- ADA2 (chromatin-binding transcription regulator ADA2)
- SNR191 (ncRNA)
- PEP7 (phosphatidylinositol-3-phosphate binding protein)
- MDM1 (Mdm1p)
- MVP1 (Mvp1p)
- PFY1 (profilin)
- SSO1 (syntaxin)
- YKL091C (phosphatidylinositol/phosphatidylcholine-binding protein)
- ATG18 (phosphoinositide binding protein ATG18)
- EXO70 (GTP-Rho binding exocyst subunit EXO70)
- NVJ3 (Nvj3p)
- OSH6 (oxysterol-binding protein OSH6)
- SEC3 (GTP-Rho binding exocyst subunit SEC3)
- CCZ1 (Ccz1p)
- SNX4 (Snx4p)
- CAJ1 (Caj1p)
- DRS2 (aminophospholipid-translocating P4-type ATPase DRS2)
- MSS4 (1-phosphatidylinositol-4-phosphate 5-kinase)
- HSV2 (phosphatidylinositol-3,5-bisphosphate binding protein HSV2)
- KCC4 (serine/threonine protein kinase)
- OPI1 (transcriptional regulator OPI1)
- VPS17 (retromer subunit VPS17)
- ATG20 (Atg20p)
- STV1 (H(+)-transporting V0 sector ATPase subunit a)
- ATG27 (Atg27p)
- CDC3 (septin CDC3)
- STE5 (Ste5p)
- NPC2 (sterol transporter)
- VPS5 (sorting nexin 1)
- PIB2 (Pib2p)
- LAM6 (Lam6p)
- CDC11 (septin CDC11)
- ATG2 (Atg2p)
- ATG21 (Atg21p)
- EGD2 (Egd2p)
- MRS2 (Mrs2p)
- TFB1 (TFIIH/NER complex subunit TFB1)
- SNX3 (Snx3p)
- PET9 (ADP/ATP carrier protein PET9)
- AVO1 (Avo1p)
- SSO2 (syntaxin)
- MON1 (guanine nucleotide exchange factor MON1)
- SEC18 (AAA family ATPase SEC18)
- KES1 (oxysterol-binding protein KES1)
- SLA1 (cytoskeletal protein-binding protein SLA1)
- CDC10 (septin CDC10)
- SPF1 (ion-transporting P-type ATPase SPF1)
- SNX41 (Snx41p)
- GGA2 (phosphatidylinositol 4-phosphate-binding protein)
- PEX30 (peroxisome biogenesis protein)
- SPO14 (phospholipase D)
- ARC1 (Arc1p)
- MGM1 (dynamin-related GTPase MGM1)
- GIC2 (Gic2p)
- PMP3 (Pmp3p)
- TEL1 (DNA-binding protein kinase TEL1)
- VAM7 (Vam7p)
- PIB1 (phosphatidylinositol-3-phosphate-binding ubiquitin-protein ligase)
- RGD1 (GTPase-activating protein RGD1)
- ROM2 (Rho family guanine nucleotide exchange factor ROM2)
- ATG8 (ubiquitin-like protein ATG8)
- VPS27 (ESCRT-0 subunit protein VPS27)
- PCT1 (choline-phosphate cytidylyltransferase)
- SLM1 (phosphatidylinositol 4,5-bisphosphate-binding protein)
- CYC1 (cytochrome c isoform 1)
- VPS501 (sorting nexin family protein)
- TUP1 (chromatin-silencing transcriptional regulator TUP1)
- VPS74 (Vps74p)
- CDC33 (translation initiation factor eIF4E)
- VPS36 (ESCRT-II subunit protein VPS36)
- CDC12 (septin CDC12)
- OSH7 (oxysterol-binding protein related protein OSH7)
- SHO1 (osmosensor SHO1)
- VPH1 (H(+)-transporting V0 sector ATPase subunit a)
- SEC2 (guanine nucleotide exchange factor SEC2)
- FAB1 (1-phosphatidylinositol-3-phosphate 5-kinase)
- CHM7 (phosphatidic acid-binding protein CHM7)
- SPO20 (Spo20p)
- YPT35 (Ypt35p)

GO term: phospholipid binding
Binding to a phospholipid, a class of lipids containing phosphoric acid as a mono- or diester.
Identifier: GO:0005543
Parent terms: is a lipid binding
Child terms with annotated genes: phosphatidylserine binding (10); 1-phosphatidylinositol binding (3); phosphatidylethanolamine binding (1); phosphatidylcholine binding (3); phosphatidic acid binding (14); phosphatidylglycerol binding (4); phosphatidylinositol phosphate binding (74)
